Organism: Homo sapiens
Source: miEAA, miRBase Seed family mature

microRNAs (1):
- hsa-miR-597-5p

microRNA set: GUGUCAC
